Brenner tumor of ovary
Homo sapiens, Enrichr library Rare Diseases AutoRIF Gene Lists

Set type: genes associated with a disease
Resource: https://amp.pharm.mssm.edu/geneshot/

Genes (112):
- AHR (aryl hydrocarbon receptor)
- AHRR (aryl hydrocarbon receptor repressor)
- AKT1 (AKT serine/threonine kinase 1)
- ANG (angiogenin)
- APC (APC regulator of Wnt signaling pathway)
- ATM (ATM serine/threonine kinase)
- BAD (BCL2 associated agonist of cell death)
- BAX (BCL2 associated X, apoptosis regulator)
- BCL2L1 (BCL2 like 1)
- BCR (BCR activator of RhoGEF and GTPase)
- BID (BH3 interacting domain death agonist)
- BRAF (B-Raf proto-oncogene, serine/threonine kinase)
- BRCA1 (BRCA1 DNA repair associated)
- BRCA2 (BRCA2 DNA repair associated)
- C6 (complement C6)
- CA2 (carbonic anhydrase 2)
- CAD (carbamoyl-phosphate synthetase 2, aspartate transcarbamylase, and dihydroorotase)
- CARS1 (cysteinyl-tRNA synthetase 1)
- CASP3 (caspase 3)
- CASP8 (caspase 8)
- CASP9 (caspase 9)
- CCL2 (C-C motif chemokine ligand 2)
- CCND1 (cyclin D1)
- CD14 (CD14 molecule)
- CD19 (CD19 molecule)
- CD1D (CD1d molecule)
- CD28 (CD28 molecule)
- CD34 (CD34 molecule)
- CD4 (CD4 molecule)
- CD40 (CD40 molecule)
- CD44 (CD44 molecule (IN blood group))
- CD5 (CD5 molecule)
- CD80 (CD80 molecule)
- CD86 (CD86 molecule)
- CDKN1A (cyclin dependent kinase inhibitor 1A)
- CDKN2A (cyclin dependent kinase inhibitor 2A)
- CDKN2C (cyclin dependent kinase inhibitor 2C)
- CEACAM5 (CEA cell adhesion molecule 5)
- CFLAR (CASP8 and FADD like apoptosis regulator)
- CHEK2 (checkpoint kinase 2)
- CHIA (chitinase acidic)
- CHUK (component of inhibitor of nuclear factor kappa B kinase complex)
- CKAP4 (cytoskeleton associated protein 4)
- CRP (C-reactive protein)
- CTNNB1 (catenin beta 1)
- CYP19A1 (cytochrome P450 family 19 subfamily A member 1)
- DCD (dermcidin)
- DNMT1 (DNA methyltransferase 1)
- EGF (epidermal growth factor)
- EGFR (epidermal growth factor receptor)
- EPCAM (epithelial cell adhesion molecule)
- ERBB2 (erb-b2 receptor tyrosine kinase 2)
- ERG (ETS transcription factor ERG)
- FADD (Fas associated via death domain)
- FAS (Fas cell surface death receptor)
- FGFR2 (fibroblast growth factor receptor 2)
- FH (fumarate hydratase)
- FHIT (fragile histidine triad diadenosine triphosphatase)
- FOS (Fos proto-oncogene, AP-1 transcription factor subunit)
- FOXA1 (forkhead box A1)
- GAN (gigaxonin)
- GATA3 (GATA binding protein 3)
- GFAP (glial fibrillary acidic protein)
- HLA-A (major histocompatibility complex, class I, A)
- HRAS (HRas proto-oncogene, GTPase)
- ICAM1 (intercellular adhesion molecule 1)
- IKBKB (inhibitor of nuclear factor kappa B kinase subunit beta)
- IKBKE (inhibitor of nuclear factor kappa B kinase subunit epsilon)
- IL10 (interleukin 10)
- IL2 (interleukin 2)
- IL4 (interleukin 4)
- IL7 (interleukin 7)
- KIT (KIT proto-oncogene, receptor tyrosine kinase)
- KRAS (KRas proto-oncogene, GTPase)
- MAK (male germ cell associated kinase)
- MCC (MCC regulator of Wnt signaling pathway)
- MDM2 (MDM2 proto-oncogene)
- MGMT (O-6-methylguanine-DNA methyltransferase)
- MKI67 (marker of proliferation Ki-67)
- MTOR (mechanistic target of rapamycin kinase)
- MUC1 (mucin 1, cell surface associated)
- MYC (MYC proto-oncogene, bHLH transcription factor)
- NODAL (nodal growth differentiation factor)
- NOS2 (nitric oxide synthase 2)
- OLAH (oleoyl-ACP hydrolase)
- PARP1 (poly(ADP-ribose) polymerase 1)
- PAX8 (paired box 8)
- PCNA (proliferating cell nuclear antigen)
- PIK3CA (phosphatidylinositol-4,5-bisphosphate 3-kinase catalytic subunit alpha)
- POLE (DNA polymerase epsilon, catalytic subunit)
- PTEN (phosphatase and tensin homolog)
- PTGS2 (prostaglandin-endoperoxide synthase 2)
- RAC1 (Rac family small GTPase 1)
- RELA (RELA proto-oncogene, NF-kB subunit)
- REN (renin)
- RHO (rhodopsin)
- SOD1 (superoxide dismutase 1)
- SP1 (Sp1 transcription factor)
- SRC (SRC proto-oncogene, non-receptor tyrosine kinase)
- STAR (steroidogenic acute regulatory protein)
- STAT3 (signal transducer and activator of transcription 3)
- TERT (telomerase reverse transcriptase)
- TF (transferrin)
- TFPI (tissue factor pathway inhibitor)
- TG (thyroglobulin)
- TGFB1 (transforming growth factor beta 1)
- TNF (tumor necrosis factor)
- TNFSF10 (TNF superfamily member 10)
- TP53 (tumor protein p53)
- TRAF2 (TNF receptor associated factor 2)
- VDR (vitamin D receptor)
- WT1 (WT1 transcription factor)
